HES4 (hes family bHLH transcription factor 4)
Homo sapiens, ChEA3 tissue library, other lower GI

Content: genes co-expressed with the factor in samples of this tissue

Co-expressed genes (300):
EHBP1L1, PKD1P1, PLXNB3, GPR17, MIB2, AC255361.1, KCNQ4, KLF2, MAFK, KDM6B, C11orf96, SPEG, DPT, AOC3, DMPK, RP11-958N24.1, HSPB1P1, ASB2, CTSG, SLC8A2, AC096582.9, PKD1, HOXC8, CCN1, TP53INP2,
COL6A2, DUSP8, RTL3, TSPOAP1, AC234582.2, WNT9A, HDC, CMA1, TMEM278, AKAP17A, HOXC6, ITGA7, LENG8, FBRSL1, SMTN, H1-10, RP11-761N21.2, RBPMS2, JUND, TDRD10, SRF, CSF1, PLIN4, FHL1, TSPAN18,
CEP170B, ITPKB, NR4A1, CNGA3, CHMP4B, CMIP, RP11-434H6.2, CALCOCO1, TPPP, CSRP1, PPP1R12C, IRF2BPL, ACAP3, TPSAB1, EMILIN1, ABHD17A, SKI, KCNH2, RP11-438L7.3, MMP23B, PRIMA1, PDLIM3, ARHGEF1, CDC42EP5, ZNRF2P1,
KLF4, SMYD1, TNXB, NTSR1, PCP4L1, PLEC, LMNA, NTM, ARAP1, MAP7D1, MYH11, BOC, RTP5, ITIH5, DAB2IP, NKX2-3, HMCN2, MAS1L, ADAMTS14, HSPB8, CPA3, MCAM, PIEZO1, CAVIN1, TNS1,
C1QTNF3, PGM5, VEGFD, MINK1, SYNPO, LAMB2, MRGPRD, RP4-669L17.8, CBX7, IGSF9B, TNRC18, SBF1, COL16A1, DOT1L, MLLT1, NR4A3, EGR2, AC138969.4, SUN1, MAP3K14, BCL2L2, MLXIP, PI16, PKD1P6, RP11-64B16.2,
FOXF1, MMP23A, KLF13, CH507-42P11.8, NPAS4, GRK2, SDF4, FLII, CNN1, JPH2, CACNA1C, TNK2, GIPC3, SVIL, MAU2, HNRNPUL2-BSCL2, PLN, RAPGEF1, CRY2, CSNK1G2, GALR2, RHOB, EGR3, SORBS1, VASP,
FBRS, MAST2, MN1, MTSS2, BAHCC1, CAPN15, WDR1, BRD1, DAAM2, TAOK2, CLEC2L, SHANK3, ATXN2L, TINAGL1, CSRNP1, STK11, LEMD2, DGKZ, SETD1B, IL11RA, MTA1, LIMS2, LTBP3, RNF44, NFATC1,
BTG2, NPIPA1, CTC-435M10.3, HTRA3, CCN2, U2AF2, FGF16, MICAL3, PER1, TAGLN, MEF2D, NRARP, MYO18A, RALGDS, NOTCH1, DUSP5, DENND4B, MYL9, CTSZ, PSD, PHF1, SNRNP70, PHF2, GEM, COL5A3,
NACC2, DVL3, NEURL1B, ELN, DHX38, RP11-478C6.1, REPIN1, IL4R, LRIG1, GNB1, ADD1, ABL1, BHLHE40, ADCY5, GNG8, CPXM2, GRIK5, ARHGEF18, CIC, MLLT6, PDZD4, AKT1, EFHD2, IQCJ-SCHIP1, MYO9B,
RP11-834C11.12, GATA1, CYTH3, USP19, MAN2B1, TEAD3, STAT5B, PCNX3, TRIM8, TACR2, PLEKHG4, LDHAP4, TOM1L2, RP11-96J15.1, HNRNPL, ACKR3, SFRP2, RP11-1212A22.1, CYTH1, SLC29A1, TSNARE1, RNF112, METRNL, NCS1, SEMA3B,
ABCA2, COL6A1, TRIP10, PGGHG, RNF122, FZD7, TRIB1, FAM219A, POFUT2, CTDSP2, PITPNM2, RIN3, MAML1, MATN2, ADAM33, LTBP4, NPIPA3, SEPTIN8, SIGLEC1, CCDC9B, SENP3, ZNF219, PNMA1, HMX1, INPP5E,
SNX33, PPP1R12B, HSPG2, DPYSL3, ABR, DIDO1, SLC12A7, ZC3H7B, ATF3, EGLN1P1, HAS1, ANAPC2, MIDEAS, TMEM238, AC018755.16, COL8A2, URAD, TEF, LRP5, GRB2, TENT4A, ARHGAP4, CERK, DUSP1, PBX2
